Organism: Homo sapiens
Source: CellMarker 2.0
Tissue: Liver
Condition: Extrahepatic cholangiocarcinoma

Marker genes (6):
- EPCAM (epithelial cell adhesion molecule): experiment (PMID 32173382)
- SOX9 (SRY-box transcription factor 9): experiment (PMID 32173382)
- ONECUT1 (one cut homeobox 1): experiment (PMID 32173382)
- SOX17 (SRY-box transcription factor 17): experiment (PMID 32173382)
- PROX1 (prospero homeobox 1): experiment (PMID 32173382)
- HES1 (hes family bHLH transcription factor 1): experiment (PMID 32173382)

Cell type: Stem cell, Liver, Extrahepatic cholangiocarcinoma
Cell Ontology: CL:0000034
Papers: Molecular classification and therapeutic targets in extrahepatic cholangiocarcinoma. Journal of hepatology 2020 (PMID 32173382)
